Organism: Xenopus tropicalis
Source: Gene Ontology annotations
Aspect: cellular component
Evidence codes: IBA biological aspect of ancestor; IEA electronic annotation

Genes annotated directly (3):
- ap2a1: part of, IEA; IBA
- ap2a2: part of, IEA; IBA
- ap2s1: part of, IEA

Genes annotated directly: part of, IBA (4):
- slc18a3 (solute carrier family 18 (vesicular acetylcholine transporter), member 3)
- ap2m1
- ap2b1
- ston1 (stonin 1)

GO term: AP-2 adaptor complex
A heterotetrameric AP-type membrane coat adaptor complex that consists of alpha, beta2, mu2 and sigma2 subunits, and links clathrin to the membrane surface of a vesicle, and the cargo receptors during receptor/clathrin mediated endocytosis. Vesicles with AP-2-containing coats are normally found primarily near the plasma membrane, on endocytic vesicles. In at least humans, the AP-2 complex can be heterogeneric due to the existence of multiple subunit isoforms encoded by different alpha genes (alphaA and alphaC).
Identifier: GO:0030122
Synonyms: HA2; HA2 clathrin adaptor
Parent terms: is a clathrin adaptor complex; is a plasma membrane protein complex; part of clathrin coat of endocytic vesicle; part of clathrin coat of coated pit
